Organism: Homo sapiens
Source: ChEA3 tissue library, prostate
Content: genes co-expressed with the factor in samples of this tissue

Co-expressed genes (300):
FKBPL, VPS37D, INTS9, STYXL1, ARF5, ZBTB9, REEP4, AP2M1, USP39, ZNF775, INTS15, GNB2, HMCES, ZNF622, UQCRC1, ZNF777, DDX41, CCAR2, ARPC1A, EIF4H, WDR46, TSPAN17, C6orf136, CPSF4, BCL2L12,
MAD2L1BP, NRF1, ATP5MF-PTCD1, KLHDC3, POR, LMAN2, PIH1D1, ZNF34, ZNF282, DOLPP1, CHCHD2, GET3, PPP1R35, CCDC167, ZMAT2, FASTK, SH2B2, UBE2M, R3HCC1, CHMP7, BUD31, ADCK2, COX7A2, ZNF653, ZHX1-C8orf76,
TOR2A, TBCC, GPANK1, GTF2H4, DBN1, IRF5, DAXX, MRM2, LAMTOR4, ZNF815P, TARBP2, MOSPD3, RPA1, ZKSCAN4, NELFCD, MRPS24, TRIM28, SSC4D, MEPCE, BUD23, YKT6, TRAPPC14, POP7, TMUB1, ABCF3,
DHX16, GPAA1, STOML2, MRPL15, TBL2, ERAL1, RRP36, TMED1, TMEM147, NDUFV1, PSMB1, TMEM203, BCL7B, BYSL, SNX8, PSMG3, PCMT1, ATP6V1G2, RCC1L, TRAPPC1, COASY, FAM220A, PDAP1, HSF2, YJU2,
SMIM29, MALSU1, SLC25A5, ZC3HC1, SRP68, SAE1, RTF2, PUF60, HSPBP1, VARS2, SLC29A1, SF3B5, CDK5, CCHCR1, SMG8, POLR2H, ABT1, ZSCAN21, PARL, WRAP53, AAR2, HARS2, SLC39A14, SNRPB, HMBS,
GLE1, FIS1, YTHDF1, LRRC73, RHBDD2, PMS2P1, PARD6A, TOMM6, SDHAF1, RMDN3, RTN4IP1, CLDN23, SLC39A7, XAB2, ECSIT, RGS14, RPL8, AAMP, TNPO3, RAB5IF, STARD3, PES1, TMEM120A, SURF1, DDX39A,
EXOSC5, MTCH1, TAF6, PSMD2, CYC1, EIF4A3, RPS14, PRELID1, UCK1, RP11-15K19.2, TACO1, SF3B2, PELO, FBXW9, CSTF2, GRK6, SNRPC, VDAC3, RANGAP1, MANBAL, XPO7, MTFR2, MDH2, CCDC22, SIRT6,
COMMD5, RP11-343C2.11, ATP6V1F, RNF5, EIPR1, KCTD5, SAC3D1, MRM3, ACTR5, GANAB, PSMC4, AC004967.7, GID8, RPS16, FANCE, PTGES2, NAT14, SLC52A2, RPP25L, CEP131, EIF3B, ABHD8, CCM2, PRMT1, FXR2,
ZNF408, U2AF2, E2F3, NDUFA8, MRPL18, MTA2, PRDX5, NELFB, EID2, RP11-577H5.1, TMEM250, PEX39, ELP3, APOM, LSM14B, BLVRA, LSM2, NHP2, DDX28, MRPL49, KCNK5, TOP1MT, ENKD1, JPT1, SRSF9,
NT5DC2, CCDC124, NTHL1, POLD2, MRPL4, SND1, SRRT, FAM50A, MRPL38, SAT2, RFXANK, ACTL6A, PAXX, TIGD3, SLC25A3, RPP21, MKS1, MRPS18A, ARMC7, MCM7, CYREN, PSMD3, ZBED10P, NUDT18, HDAC3,
UNC45A, DNTTIP1, TEDC2, NT5C3B, NDOR1, WRNIP1, HSD17B8, NCAPH2, TBC1D22B, RIOK2, BNIP1, SNTA1, BAG6, FKBP8, TPRA1, RPS12, TIMELESS, ESRRA, FARS2, FAM50B, HNRNPA0, LENG1, ABCF2, RPSAP9, HACL2,
HNRNPL, SCAMP3, TPI1, PINX1, PFDN2, MBOAT7, FAU, NFKBIL1, MRPL12, POLR3D, RPN1, REXO4, SLC61A1, RAD23A, ZCCHC3, AIFM1, MRPS18B, USP5, MYDGF, PPIA, BAK1, CHCHD6, BABAM1, RNF113A, TMED9

Transcription factor: ZNF212 (zinc finger protein 212)
